Organism: Homo sapiens
Source: Harmonizome dataset DisGeNET Gene-Disease Associations
Set type: disease
Association: gene-disease associations curated from genetic association studies
Measurement: genetic association by data aggregation from genome-wide association and other genetic association studies

Genes (8):
- PIK3CD (phosphatidylinositol-4,5-bisphosphate 3-kinase catalytic subunit delta)
- STAT3 (signal transducer and activator of transcription 3)
- JAK2 (Janus kinase 2)
- PIK3CB (phosphatidylinositol-4,5-bisphosphate 3-kinase catalytic subunit beta)
- BCL2 (BCL2 apoptosis regulator)
- PIK3CA (phosphatidylinositol-4,5-bisphosphate 3-kinase catalytic subunit alpha)
- IL6 (interleukin 6)
- PIK3CG (phosphatidylinositol-4,5-bisphosphate 3-kinase catalytic subunit gamma)

Gene set: Plasma Cell Mastitis
Link: https://www.disgenet.org/browser/0/1/0/C0032109
